Organism: Homo sapiens
Source: Enrichr library DSigDB
Set type: genes related to a drug: targets, kinase assay hits, perturbation signatures and literature links
Resource: http://tanlab.ucdenver.edu/DSigDB/DSigDBv1.0/

Genes (38):
ADAM17, AKT1, BAX, BCL2, CASP3, CCNA2, CCND1, CCND3, CCNE1, CDKN2B, CFTR, CYP19A1, CYP26A1, CYP2C19, CYP2D6, DNMT1, EHMT2, FASN, GMNN, HSD17B10, IL2, MDM2, MDM4, NFE2L2, NFKB1,
NR1H4, NRL, PLK1, POLI, PTGER2, RARA, RARB, RARG, RB1, RXRA, STS, TGM2, USP1

Set: TTNPB CTD 00001809
